Disease: polyclonal hypergammaglobulinemia
Species: Saccharomyces cerevisiae S288C
Database: Alliance of Genome Resources disease annotations
Identifier: DOID:2344
Parent terms: is a plasma protein metabolism disease
Evidence codes: IEA electronic annotation

Associated genes (1):
- SEC21 (coatomer subunit gamma): implicated via orthology, IEA based on Copg1 (Mmu)
